Organism: Homo sapiens
Source: DGIdb

Targets (4):
- AR (androgen receptor): DTC
- CYP2R1 (cytochrome P450 family 2 subfamily R member 1): PharmGKB
- GMNN (geminin DNA replication inhibitor): DTC
- VDR (vitamin D receptor): agonist; ChEMBL, TTD

Compound: CALCIFEDIOL ANHYDROUS
